Transcription factor: IRF5 (interferon regulatory factor 5)
Species: Homo sapiens
Database: ChEA3 tissue library, prostate
Content: genes co-expressed with the factor in samples of this tissue

Co-expressed genes (300):
FKBPL, SSC4D, ZNF815P, ARF5, ADCK2, SMIM29, CHCHD2, LRRC73, HSD17B8, CCM2, NUDT18, PSMG3, SH2B2, ATP6V1G2, STYXL1, CDK5, LAMTOR4, CLDN23, C6orf136, ZKSCAN4, KLHDC3, FASTK, ATP6V1F, RGS14, POR,
MRPS24, MOSPD3, SF3B5, UFSP1, RP11-251G23.2, R3HCC1, MAD2L1BP, HAX1, TMEM120A, SMIM19, NAXE, MDH2, PEX39, HCG4, CCDC51, NDUFS3, ZNF212, APOM, RPP25L, FARS2, HPS6, SURF1, ATP6V1B2, ZC3HC1, TPRA1,
RPL29, PAXX, RTN4IP1, RPS12, ZNF408, ABCF3, POLD2, HINT2, ARPC1A, GPANK1, CCDC167, EIF4EBP3, F12, HIGD2A, AC068533.7, REEP4, DDX28, HARS2, AIMP2, XTBD1, TRAPPC14, AP1M2, LSM2, CCDC71, TPI1P2,
ZBTB9, NDUFV1, GPX1, ATP5MF-PTCD1, DEF6, MRPL24, RHBDD2, LMAN2, POLR2J, DOLK, PEX16, STK32C, FAM220A, FZD9, B4GALT3, SMPD2, RPSAP9, PTGES2, ETNPPL, MEPCE, ECHS1, TOMM40L, RPS14, ATP5MF, PSENEN,
TSPAN17, ZDHHC4, AC004985.12, AIP, SDHAF1, RPSAP47, TOMM7, ZBTB22, PCCB, DHX16, DPP3, TBCC, GBA1, ZMAT2, MTRES1, TST, COXFA4, INTS15, ZNF511, PCYOX1L, SLC41A3, GTF2H4, LAMTOR1, EEFSEC, PDX1,
MRPL2, MRPS18B, TMEM250, POP7, ASS1P1, FANCE, TMEM183A, CNPY3, TSPAN33, EIF4H, ZSWIM3, GSS, CCDC126, ADIPOR1, YIF1B, WDR46, CCAR2, NDUFB2, NDUFA8, DDX41, RCC1L, CUTA, EIF2AK1, NT5C3B, ISY1-RAB43,
AL358852.1, FAM86JP, SNAPIN, CHMP7, CCDC106, YIF1A, ERAL1, TMEM203, MRPL37, BOLA1, DGKQ, AP1S1, PRDX2, SMKR1, DOLPP1, TRIM50, HADH, AC008592.3, NLRX1, NDUFB4, ARPIN-AP3S2, TWF2, ACY1, TLE6, MRPS18A,
SLC25A11, ARPC4, MRPL18, UNC45A, MRPL16, CPSF4, SLC39A3, PSMB1, RNF5, DPCD, RACK1, AGER, HMCES, AK8, PSMB4, FAM50B, PNMA6A, GARIN5A, PMS2P1, NDUFC1, CYREN, CUEDC2, PGD, ZNF467, FMC1,
AP4M1, FASTKD4, EEF1A1P6, TOB2P1, AGPAT1, POLR2H, TMUB1, AHCY, TOMM6, FAU, GNB2, NME8, CBY3, BAG6, SUMF2, AC004951.5, MRPL38, PSPHP1, POLE4, TARS2, PPIC, CHLSN, FAM174C, AC004967.7, INTS9,
SNRPC, OXLD1, MLF2, ABT1, VPS72, TOR2A, MIF4GD, MRPL49, FBXW9, ZNF581, VPS37D, GUK1, CHST14, ABHD8, DAP3, ALDH18A1, SNAPC2, TPI1, NHP2, PFDN6, ACADS, MAGEF1, BCL7B, NFKBIL1, RP11-154P18.2,
PRKAR1B, NCBP2AS2, CNNM4, LTAP1, CCND3, EIF3F, TMEM177, AIF1, RPL7A, KIAA1191, BTF3, PIERCE1, ACAD9, KLHL2P1, DUSP23, RRAGA, TIMMDC1, HMBS, ULBP2, TBCA, TRIM60P18, SMIM20, ECH1, TUSC2, MRPL15,
ATRAID, RFXANK, MRPL10, EIF3B, TBL2, CCDC87, PARL, INTS5, RP11-15K19.2, NAIF1, DNPH1, BAK1, GTF2IRD1P1, SKIC2, ARMC2, NEIL2, MCRS1, YTHDF2, NUDT2, MRM2, RPL10A, DGCR6L, GPR137, RPS18, KCTD5
